Gene set: GOBP_MAST_CELL_PROLIFERATION
Species: Mus musculus
Database: MSigDB 2026.2.Mm, GO biological process
Description: mast cell proliferation
Exact source: GO:0070662

Members (6):
- Mcemp1 (mast cell expressed membrane protein 1)
- Lyn (Lyn proto-oncogene, Src family tyrosine kinase)
- Kitl (kit ligand)
- Il3 (interleukin 3)
- Stat5a (signal transducer and activator of transcription 5A)
- Enpp3 (ectonucleotide pyrophosphatase/phosphodiesterase 3)
